# synaptic receptor adaptor activity

Organism: Macaca mulatta
Source: Gene Ontology annotations
Aspect: molecular function
Evidence codes: IBA biological aspect of ancestor; IEA electronic annotation

The binding activity of a molecule that provides a physical support bridging a synaptic signaling receptor and a downstream signaling molecule.

Genes annotated directly (4):
- HOMER2 (homer scaffold protein 2): enables, IEA
- SHANK1 (SH3 and multiple ankyrin repeat domains 1): enables, IBA; IEA
- SHANK2 (SH3 and multiple ankyrin repeat domains 2): enables, IBA
- SHANK3 (SH3 and multiple ankyrin repeat domains 3): enables, IBA

Identifier: GO:0030160
Parent terms: is a signaling receptor complex adaptor activity
